Organism: Homo sapiens
Source: Harmonizome dataset Allen Brain Atlas Prenatal Human Brain Tissue Gene Expression Profiles
Set type: tissue
Association: gene-tissue associations by differential expression of gene across tissues
Measurement: gene expression by microarray

High expression (416):
GRK4, RPS4Y2, WDR44, SBK2, RPS4Y1, ZNF813, ZNF56P, ZNF429, DEFB104A, SYT8, ZNF43, ZNF737, SUSD3, LOC100131479, LEF1-AS1, UBXN2B, IL36R, PDE3B, OR10Q1, F2, ZNF66, ZNF962P, ZNF714, ZNF595, ZNF736,
ZNF468, ZNF223, ZNF730, MAGEC1, ZNF728, ZNF761, CARMN, ZNF99, ZNF208, H4C16, IPO5, SLC25A51, ZNF708, ZNF726, UBP1, OR2AK2, PLN, TRIM10, RGS5, PPP1R12C, ZNF117, ZNF124, HDAC5, C1orf116, ZNF85,
MUC16, DNAH17, ZNF141, VPS54, ZNF681, NPIPB4, ZNF678, MEPE, LOC730110, ASTE1, MLLT6, MICALL1, CEP290, CCDC62, RHD, ZNF479, OR6K6, ZNF92, RABL6, OR51I2, ANKRD36C, ZNF600, SEMA6B, MZB1, ZNF676,
CEP295, YPEL1, WTIP, RPL5, TNFSF18, FCSK, CAPN8, EIF3LP3, LRP3, UFC1, TAF1D, TIPE3, CARD18, SPMAP1, DAB1, PCNT, PRKCA, EPB41, TESPA1, GYPA, MIB2, PLEK2, GID4, CSDE1, FAAP100,
SNAI3-AS1, CHRNB1, B4GALNT4, CD3D, IL21, LDB3, ARSJ, SSBP4, FLJ45513, ZNF853, NSA2, SLC14A1, MSX2, FRMD7, SAMD1, ZNF519, KIF16B, RBM44, ZNF826P, PABPC4, TTC3, NOXA1, ZNF91, LOC256374, CYLC1,
DTX4, EBF4, MMP25, GP1BB, SLC4A1, GYPB, MAGEB3, SNORD81, GOLGA2P10, RALGAPB, POLR2A, EPB42, GMEB2, IKBKE, ZNF492, ITGA5, HEMGN, LINC00482, MOCS1, UQCRHP2, TAGLN, PLXND1, HBM, PACS2, NFKBID,
TMEM119, ZNF252P, ISX, GRB14, COIL, TSKS, BEST1, AOC1, AIP, AHSP, GSDMB, NPIPA5, EIF4EBP2, C1QTNF4, PRKG2, WBP1, ZNF680, CFP, HBZ, IGBP1, ALAS2, ZNF733P, PPP2R5E, CCDC85C, SPANXN4,
DLX3, SLC25A37, RNF168, FLJ45248, ZNF880, IRS1, CLNK, NPIPB8, SF3B4, ZFTA, CS, GTSF1, RNASE9, C8orf74, PAH, ANKRD36B, LYRM4, SHANK1, CCL16, LOC100132658, HCG18, KIR3DL1, BAG6, LRRC26, ADGRF3,
RAX, EIF4BP3, KPRP, TPGS1, LPAR6, NPIPB5, NUDT4B, BMP8B, HMX3, ZNF254, IL1R1, DEFB126, ZNF738, TRIM28, NPIPA3, ANKRD36BP2, DVL1, ZCRB1, ADGRF4, ARL4A, CGA, CALML5, CHCHD1, DHX34, RASSF2,
KRTAP12-1, MEX3D, FABP7, ZBTB41, EEA1, ZNF431, ZMIZ2, FAM167B, HBBP1, EIF3E, ZNF626, TBC1D29P, LINC02897, ZNF157, MAP3K10, PLA2G10, YBX1, LMOD1, TBC1D16, BCAM, DGKI, RAB7B, ZNF675, SLED1, AMBP,
C6orf118, LINC00687, JPH3, FAM53C, UBE3A, ADAMTS9, OSR1, TUBB1, BBLN, MAGEA2, TMEM120B, FLT1, F13A1, ZFAS1, WIZ, MAMDC4, ZBTB48, PABPC3, PLCXD3, LINC00473, SERPINA11, HBA1, GHDC, GDAP1L1, PRR14L,
DCAF12L2, PPP1R16A, PEDS1-UBE2V1, RERGL, FBRSL1, SULT1C2, USP15, CAMLG, DAB2, ANKRD13B, TRAF7, R3HDM4, LOC441455, TAF10, INSYN2B, IQCF6, RBM38, RPE65, MAPKBP1, NDUFAF2, DUSP8, ZNF503-AS1, THBD, DSP, OR2T6,
CD48, CRAMP1, SUCNR1, HRCT1, DGKD, PLEKHG7, REPIN1, SLC4A7, TENT5C, TWIST1, LARGE2, HPD, ELMO1, FAM228B, ACTA2, NOA1, RUNX3, PID1, PRSS48, BOK, JCHAIN, EEF1A2, CIBAR1, OTOR, ZNF430,
S100P, TMC5, TJP3, ANKRD28, MYL3, AGO4, ERVV-1, STARD6, EGFL8, CIROZ, CFI, MAP2K2, MPRIP, AP1S2, HDX, MKNK2, MTSS2, DIO2, NDUFS5P7, NOXRED1, FAM204A, NANOS3, KCNE4, CUX1, TNXB,
DCAKD, RAB43, CRCT1, HTR3B, UBXN6, CCDC112, APPL1, PTCHD4, IRAK2, TMEM86B, SYNE1, ITPR2, TBX18, LINC00342, MSX1, QRFP, HTR3A, OR51E1, RPL26L1, LYL1, RPL21, NFE2, RBM3, PPP1R3F, RPL22,
FMR1NB, GJA4, MYCT1, LOC100129455, CCDC177, STMP1, ZBTB4, ULK4, GNAT2, MCF2L, CYP4F8, SYNPO2L, HIGD1B, PIKFYVE, ANKRD24, LOC100132005, MMP28, CRIP1, FOXK1, P2RY14, FERMT3, APCDD1L, ZNF107, LOC113230, COL11A2,
SLCO2A1, KCTD15, OBSCN-AS1, CD28, ADGRF5, SEPTIN9, RBBP4P1, USP34, ZNF682, MS4A8, C1orf21, GCM1, ADCY4, COBLL1, BRK1, NCS1

Low expression (388):
C11orf65, SMYD3, PPP3R1, TSPYL5, LINC00467, PFDN6, NANP, PSMD12, PDIA3, ACSM5, DAGLB, MAEA, KDF1, FBXW10B, CIAO1, EXT2, KPNA4, ODAD3, TIMM22, CATSPER3, LRAT, NHLRC1, SLC25A2, MANF, OR7E91P,
NIPAL1, ASB6, OGFOD2, SEC22B, TSPYL4, PIGT, LOC284242, AGGF1, MUL1, TM9SF4, NCSTN, DIP2B, PARN, PDIA3P1, PAGE1, FICD, CYP7A1, MYADM, ZNF331, C11orf68, SEC61A1, HYOU1, VPS39, COG8, GALC,
EID3, FUT6, CRELD1, MPO, CLCNKB, SEMA3F, ATP6AP2, RPP14, PDHB, LRFN1, MYDGF, SFXN1, EPS8L2, ZDHHC7, TEX29, BLZF1, ACP2, SLC22A1, DGCR2, ZDHHC5, MANBA, SRSF5, ATAD3A, TPRXL, D2HGDH,
PIM2, SLC7A3, HARBI1, PIK3R6, GRAMD1B, OR14C36, MIGA1, HSPA1A, GP9, TMEM43, KDM5C, PKD2L1, PDK2, RPN1, ABCF3, C16orf95, CIART, KLHDC4, TMEM25, ARMC9, EMC4, SLC35A5, DHX16, KNCN, HPCA,
TAF6L, UHMK1, BRD4, SPRTN, EDEM2, PLOD1, EPOR, ZBTB3, CDS2, CLVS2, TRAPPC1, NUP50, SURF4, BCO2, ACTR2, PIGG, WAC-AS1, XPC, OGT, FAM91A1, YARS1, MTFP1, FITM2, SELENOF, TAF1L,
ZCWPW1, POPDC2, NDUFC2, B3GNT1, PDP2, ARFRP1, HDHD2, LMAN2L, COPB2, AUH, VKORC1L1, DCAF8, DDX42, OAZ1, CYGB, GLG1, MRPL55, ATG101, PRF1, POPDC3, WFS1, ELP6, ZSCAN20, FAM86DP, CFAP52,
PPT1, TIMM23, SLCO1B7, FAM86C2P, VCPKMT, OR10J3, STRADA, ADAMTS19, SOX13, NAGK, NDUFB2-AS1, AGMO, TXLNA, TMEM186, PGAM4, ARMC3, YARS2, CYB561D2, WDR59, ACTRT2, LOC254028, APP, C5orf22, SERAC1, AGMAT,
CDC25B, ZFYVE19, NXNL1, CTSF, ASH2L, KLLN, METTL1, CTAGE1, SLC7A5P2, SPANXA2-OT1, CT45A6, WDCP, TSFM, BBS4, IGSF22, GSPT2, APMAP, CFAP221, NUDT18, ITLN2, ZNF346, LILRB2, SLC3A1, MRPS12, DBT,
HIRA, PARS2, TATDN3, MAN2B2, GBA1, URGCP, HGSNAT, FAM78A, TRMT6, LINC00938, LOC645166, ATP8B2, ARFIP2, NDUFS1, RHOQP3, OGFOD3, HTR1D, METTL3, RHOD, B9D2, SLC43A2, MAP2K1, IFT70B, MAGED1, CTSE,
FBXO36, LINC01346, GDPGP1, JKAMP, PPP1R2, SAE1, TMEM115, SNX9, UQCC3, CYP19A1, ATP7A, SCT, GOLT1A, PRICKLE1, UBQLN1, CACNA1F, EHBP1, NAP1L4, FIGNL2, PTCD2, PSMD7, LOC100134173, MPHOSPH8, POFUT4, GABPA,
MPZL1, SOD1, CA1, BTD, CTAGE6, CDH20, APRG1, LRRC38, SSR1, TMEM253, PEX14, FARP2, LRRC43, CTAGE4, PIWIL2, QNG1, BRAP, VDAC2, TUFT1, KCNJ11, CLCN6, CCDC127, PRKCQ, OCEL1, PMM2,
RRAGA, HLA-DPB2, CLCN7, DHX58, TMEM62, TMCO4, LOC729732, TP53BP1, CNOT11, ELAVL2, PRPS1, PUF60, FUNDC1, CNNM4, RPS6KA1, RNF145, PDLIM7, RASEF, REG1B, KRTAP3-2, STEEP1, DCPH1, LNP1, SRP14, NRG1,
BTN1A1, TPI1, PRCD, ALG2, GPRIN3, TIMP2, HRH4, CEPT1, RND1, LARP6, MALSU1, SEL1L, GLYAT, FBXO21, DCAF15, RER1, RFX1, SYP, COA7, RNF26, TEX46, SEC23B, ZNF438, IREB2, ZNF189,
MRPL17, SLC1A4, TMEM67, PSTK, LOC100128816, MRPL38, TOB1, LOC100129917, SLC22A25, BCAR4, WDR41, LRFN3, IL22RA1, AAMP, TPI1P2, HLCS, MEX3C, TRPC2, IGF2R, UCMA, RAG1, TM9SF1, PTPRA, FAM217A, LOC284441,
PGK1, MBTPS1, ARCN1, PGAM1, RNF167, MYCNOS, PCDHB3, ANGPTL6, SLC35B1, FAF2, NAT10, AHCYL2, WARS2, VDAC3, ASRGL1, MDS2, ZNF576, LPCAT4, SDR16C5, BCAP31, OR1A1, GPRASP2, INGX, FZR1, BORCS5,
PGPEP1L, ING5, GOLGA8IP, AARS1, KMT5C, CCNP, SLC25A17, DRC10, ATP6AP1, SYTL1, ARMCX2, KAT14, SPIN4

Gene set: MZ in dysgranular insular cortex
